Organism: Homo sapiens
Source: ChEA3 tissue library, lymphatic
Content: genes co-expressed with the factor in samples of this tissue

Co-expressed genes (300):
UBE3AP2, RP11-262M14.2, RP11-271K11.5, RP11-232D9.1, AC005336.5, TEX55, NCAPGP2, RP11-90H3.1, PIGUP1, OR8B7P, RP11-624D20.1, RP13-258O15.1, AC104978.1, TUBA3GP, REXO1L8P, NF1P5, RNF19BPX, OR7E1P, KRTAP21-4P, FRG2GP, OR4F7P, BTF3L4P4, HNRNPH3P1, KRTAP4-8, ZNF847P,
CSPG4P4Y, UBQLN4P2, OR8B3, RP11-204E4.4, AC009945.4, TRAPPC2P5, MTCO2P31, AC005758.1, RP11-674I16.2, CSPG4P3Y, H1-8, RP11-274J2.1, PGGT1BP1, TACC1P1, RP11-560G2.2, QRSL1P2, CTD-2528L19.3, OR7E125P, RP11-547M24.1, RP11-104C4.6, AC010677.5, CSF2RBP1, RP11-307L3.2, RP5-1132H15.3, NRBF2P3,
CICP23, LCE3D, NRBF2P1, COX5AP2, RP11-790I12.6, RP5-988G15.1, AC022153.1, RPL5P14, HIGD1AP8, LARP1BP2, DUXB, RP11-51L5.3, XXYAC-YM21GA2.1, KRT8P37, UNC93B4, PDCL3P6, RPL21P71, ANKRD34C, RP11-972K6.1, RP11-188I24.1, ELOCP2, ANKRD66, ADAM18, RP11-208G20.3, ZNF209P,
RP11-195F19.29, S100A7A, TPPP2, MED15P6, CTC-260E6.12, CCT4P2, AP000866.1, HAUS6P1, RP13-347D8.7, PHB1P1, CTD-2275D10.2, RP11-444J21.2, PPIAP24, AC013262.1, SOCS5P2, RP4-728D4.3, EEF1B2P5, RP4-612C19.1, RP11-391J13.1, RP11-193I22.2, RP11-813P10.2, THAP5P1, LRP1B, DDX6P2, RP11-57C19.2,
ACTG1P22, TAF13P2, RP11-569G9.7, AC010412.1, AC022405.1, RPL15P1, ECEL1P1, OSTCP5, SBF1P1, OR9A1P, PSMC1P12, PPIAP13, KRT82, AE000658.25, GALNTL5, AC073055.2, RP3-522J7.5, COP1P1, TRBV22-1, TMEM14DP, RP11-156F23.2, CTD-2290P7.1, RP11-277I20.2, RP11-548K12.6, ETF1P1,
TSSK1A, GJA6P, RPS15AP6, RP11-603K19.1, RPL18AP8, RP11-572M11.2, DPY19L1P2, RPL17P49, RP11-674I16.1, FAM107A, CCDC172, RP11-1396O13.13, RPS12P20, CTB-79E8.3, Z69890.1, UBE2V2P3, WIPF3, OR8A2P, GAPDHP31, OVOL3, TERF1P5, RP11-40H20.5, DUX4L18, UBTFL11, NOG,
INS-IGF2, RPL36AP29, RP11-420A21.1, NECAP1P2, TUBB4AP1, PDE6H, RP11-476C8.2, DUTP6, RP11-142L4.2, GTF2H5, RP11-793K1.1, TSEN15P2, OR7E117P, OR3A1, SLC60A2P1, RP11-333A23.2, PIGY, CTC-512J14.5, GAPDHP28, RP11-313M3.1, RP11-565P22.6, GDI2P2, RP11-24B13.2, NDUFAF4P1, NMUR2,
RP11-613C6.4, RPL23AP46, RP11-1109M24.13, TRIM13, RP11-108O10.8, RP11-277I20.3, KCNIP4, SNRPGP2, NDUFAF4P4, APOBEC3D, TLR12P, NLRP9P1, MIXL1, RP11-154D6.2, TTPAL, MTCO3P13, RP11-60C6.5, STAC, RPL37AP1, HS3ST1, PPIAL4A, WI2-89927D4.1, RP11-336N8.3, CNN2P8, RP3-406A7.5,
L34079.2, OR10V3P, RPL7AP60, RP11-640B6.1, C3orf49, RP11-973N13.2, AL031664.1, ERHP1, ACTG1P16, RHOXF2B, LIPH, RP3-340B19.2, HIF3A, HMGN1P14, RP3-407E4.4, RPL26P30, SACK1C, MTHFD1P1, SENP7, RP11-638I2.10, GBP1P1, RP11-863K10.4, RP11-204K16.1, NTNG1, LYPD4,
CTB-85P21.1, CCDC60, OCM, VLDLR, AC006509.7, CCDC170, ZNF725P, TBC1D28, SHOX, CTC-273B12.7, RP11-831F12.3, HNRNPLP1, CACNA1A, MAST4, RPS6KA6, RP11-694O4.1, VN1R5, RP11-360D2.2, SLC25A48, RP11-330L19.1, NEUROD2, RPS3AP46, MTCO1P45, ABHD17AP1, RP1-209B5.2,
RP11-76H14.2, ST8SIA1, USP41P, KRT8P50, RP11-504P24.5, AC068657.2, NLRP2B, MTND5P13, TMOD4, MYOG, RPS27P14, GTF2IP13, EDDM3CP, BX255923.2, TNFSF13B, RPS26P28, MEIOSIN, SINHCAFP3, MYADML, HNF4A, RP5-1163L11.2, LIN52, MLLT3, GRM3, MTND6P18,
ENSAP2, RP11-38O23.4, SUMO2P20, RPL3P8, ARIH1, RP11-720N19.1, ZNG1E, RP11-4K3__A.3, RP11-337A23.5, LRRTM3, NEK8, NAA11, KCNJ2, LLFOS-48D6.2, TATDN1P1, VN1R82P, AC107982.4, RP11-631M21.7, SH2D4B, PLAAT2, YIPF4, RP11-571M6.15, FNTAP2, HTR5BP, CARMIL1

Transcription factor: PAX7 (paired box 7)
